# renal vesicle induction

Organism: Sus scrofa
Source: Gene Ontology annotations
Aspect: biological process
Evidence codes: IEA electronic annotation; ISS sequence or structural similarity

Signaling at short range between cells of the ureteric bud terminus and the kidney mesenchyme that positively regulates the formation of the renal vesicle.

Genes annotated directly (2):
- SOX8 (SRY-box transcription factor 8): involved in, IEA
- SOX9 (SRY-box transcription factor 9): involved in, IEA; ISS

Identifier: GO:0072034
Synonyms: nephron induction; positive regulation of nephron formation
Parent terms: is a developmental induction; is a positive regulation of kidney development; is a positive regulation of animal organ morphogenesis; is a positive regulation of morphogenesis of an epithelium
Regulates: positively regulates renal vesicle formation
